# GO0008329 pattern recognition receptor activity

Organism: Homo sapiens
Source: miEAA, miRWalk GO mature

microRNAs (9):
hsa-miR-146a-5p hsa-miR-7-5p hsa-miR-105-5p hsa-miR-26b-5p hsa-miR-106b-5p hsa-miR-19a-3p hsa-miR-9-5p hsa-miR-19b-3p hsa-miR-335-5p
